Organism: Pseudomonas aeruginosa PAO1
Source: Gene Ontology annotations
Aspect: biological process
Evidence codes: IBA biological aspect of ancestor

Genes annotated directly (1):
- PA3389 (ring-cleaving dioxygenase): involved in, IBA

GO term: L-methylmalonyl-CoA metabolic process
The chemical reactions and pathways involving L-methylmalonyl-CoA, the L-enantiomer of 2-carboxypropanoyl-CoA. S-methylmalonyl-CoA is an intermediate in the beta oxidation of odd-numbered fatty acids in animals.
Identifier: GO:0046491
Synonyms: L-methylmalonyl-CoA metabolism
Parent terms: is a acyl-CoA metabolic process
